microRNA set: EXOSC10
Species: Homo sapiens
Database: miEAA, NPInter mature

microRNAs (9):
hsa-miR-181b-3p, hsa-miR-193b-3p, hsa-miR-205-5p, hsa-miR-221-3p, hsa-miR-323a-3p, hsa-miR-376a-3p, hsa-miR-376b-3p, hsa-miR-4262, hsa-miR-491-3p
